# regulation of cellular response to stress

Organism: Macaca mulatta
Source: Gene Ontology annotations
Aspect: biological process
Further genes annotated only to more specific terms: 324
Evidence codes: IEA electronic annotation

Any process that modulates the frequency, rate or extent of a cellular response to stress. Cellular response to stress is a change in state or activity of a cell (in terms of movement, secretion, enzyme production, gene expression, etc.) as a result of a stimulus indicating the organism is under stress. The stress is usually, but not necessarily, exogenous (e.g. temperature, humidity, ionizing radiation).

Genes annotated directly: involved in, IEA (13):
ATM, ATR, CRHBP, DYRK3, HYOU1, MIF, MTOR, OPRM1, PIAS4, PRKDC, RTEL1, SLC38A2, TRRAP

Identifier: GO:0080135
Parent terms: is a regulation of cellular process; is a regulation of response to stress
Regulates: regulates cellular response to stress
Child terms with annotated genes: regulation of DNA repair (152); regulation of DNA damage response, signal transduction by p53 class mediator (27); regulation of stress-activated protein kinase signaling cascade (27); regulation of neuron projection regeneration (11); regulation of cellular response to osmotic stress (8); negative regulation of GDF15-GFRAL signaling pathway (1); regulation of cellular response to heat (5); regulation of cellular response to hypoxia (7); regulation of cellular response to oxidative stress (13); regulation of intrinsic apoptotic signaling pathway in response to DNA damage (25); regulation of telomere maintenance in response to DNA damage (12); regulation of nitrosative stress-induced intrinsic apoptotic signaling pathway (2); regulation of response to endoplasmic reticulum stress (65); regulation of DNA damage checkpoint (11); regulation of SREBP signaling pathway (6)
